mammary gland
Homo sapiens, Harmonizome dataset TISSUES Text-mining Tissue Protein Expression Evidence Scores

The specialized accessory gland of the skin of female mammals that secretes milk. In the human female, it is a compound tubuloalveolar gland composed of 15 to 25 lobes arranged radially about the nipple and separated by connective and adipose tissue, each lobe having its own excretory (lactiferous) duct opening on the nipple. The lobes are subdivided into lobules, with the alveolar ducts and alveoli being the secretory portion of the gland. (BRENDA Tissue and Enzyme Source Ontology, BTO_0000817)

Set type: tissue
Association: protein-tissue associations from automated text-mining of biomedical literature
Measurement: association by text-mining

Genes (1642):
CSN2, CSN1S1, LALBA, ESR1, PRL, PRLR, PGR, ERBB2, STAT5A, INS, LTF, IGF1, CCND1, BRCA1, CSN3, NMU, ELF5, PTHLH, FASN, NOTCH1, LPL, CSH1, CSH2, TBX3, SCD,
EGFR, ESR2, CNTN5, GH1, TGFB1, CD79A, KRT14, TP53, GHR, AREG, CDH1, IGFBP5, BTN1A1, SLC5A5, ACACA, STAT3, JAK2, STAT5B, AKT1, KRT5, LEP, ERBB4, BRCA2, PCNA, FABP3,
HRAS, LPO, PIP, PMM2, SLC30A4, CEL, AR, FCGRT, GPAT4, TF, ALB, ATP2C2, IGFBP3, MRPL39, OXTR, ABCG2, MFGE8, KRT7, ERBB3, ACLY, LYZ, PTGS2, DGAT1, PIGR, NOTCH4,
UXT, MMP3, CYP1B1, SDC1, NR3C1, FN1, SLC2A12, IGF1R, PTEN, CTSD, SMAD2, ASPH, SREBF1, IDH2, CDKN1A, GNRH1, TNF, G6PD, AHR, CD44, CYP1A1, SNN, HSD17B1P1, PLG, BAX,
ATP2B2, HPR, VDR, B4GALT6, HP, THRSP, PPARG, CASP3, WNT7B, ARHGAP5, SRY, RNASEH2A, PLAU, WNT10B, KRT8, DLGAP4, STAT1, PTH, GAS1, CHRFAM7A, ACSS2, SLC2A1, MUC1, MMP2, DNAH8,
SCD5, TICAM2, PYCR2, ID2, RB1, IL1B, RPS23, PYCR3, CTSB, TGFB3, GSTA2, FGF1, SLC30A2, B4GALT1, CCT8L1P, CCT8L2, TNC, HNF4A, CD4, GSTA3, IGF2, ODC1, GSTA4, MYC, KRT18,
GCG, SLC30A1, GSTA1, INSR, ACTB, HUNK, UFSP1, FOXA1, CDK4, ANXA1, CLU, MTOR, MMP9, ACTG1, MUC4, MOGS, DECR1, PRNP, HEATR6, SLC2A8, GPX1, GJB2, SRC, MTA3, ALPP,
SLC39A3, CP, ETV4, SAA1, ALPG, ALPL, HGF, STC1, SPRR1A, GATA3, TGFB2, SFRP1, PER2, TNFSF11, FAM13C, KLK3, PLIN3, CUX1, RLN1, PLIN1, SOCS3, AXIN2, INSIG1, FGFR2, MRPL40,
S100A7, KLK5, UFSP2, MKI67, GPX4, CDK2, TCN2, FGF7, CD24, SMAD4, TLR4, SLC31A1, GPX5, ELOVL2, FGF2, STEEP1, TRIM25, CEBPB, TAFA1, C6orf52, PNLIP, FOS, CSGALNACT1, RLIM, POMC,
MET, SCGB3A1, CDKN2A, LATS1, CEBPD, ZNF143, RBP1, FASTKD4, GAPDH, HK1, H3-7, CCDC57, ARGFX, NRG3, IRS1, H3-3B, H3-3A, NMRK1, NOTCH3, FGF10, RASSF1, YY1, ELOVL5, SLC31A2, PTK6,
WNT3A, PLIN2, MON1B, ALG6, TFPI, XDH, MGAM, STAB2, DPAGT1, ABCA7, APOD, TAP1, SERPINB1, CYP1A2, CYP27B1, MIER3, IGFBP2, PEG10, GHRH, RPS9, DNTT, WNT1, TPH1, TMEM37, GTF2F2,
F9, LEPR, CSF1, KRT6A, CA6, SOCS2, CRIPAK, JUN, CALM2, CALM3, ITGB3, SFRP2, CALM1, LRP5, RPL22L1, IL6, GJA1, MADCAM1, HSD17B6, ALX4, KRT19, IGF2R, ATP2C1, FBXL14, GOT2,
LBP, PC, SST, ST18, HSD17B1, PELP1, TMEM165, GLB1, CXCL8, PLAT, SLC15A2, OPLAH, AKR1C4, H4C3, H4C2, H4C1, H4C6, H4C5, H4C4, H4C12, H4C11, H4C9, H4C8, H4C15, H1-6,
PNCK, H4C14, H4C13, H4C16, GDPD1, WNT5A, CALCA, FTH1, GET3, FABP7, DIO2, POU2F1, BLTP1, FGF4, CCDC80, SMAD3, C5AR1, CCND2, SELL, WDR74, PIGY, SOD2, PTN, C8A, IRS2,
ESRRA, MDH1, CDH2, MMP7, SELENOS, TLR2, RSPO1, TCN1, GHRL, GPAM, TGFBR2, FOLR1, UGT1A8, ACVR1B, DERL1, IL2, TERT, SELENOV, STAT6, FAT1, TASP1, LPIN1, TBX2, EIF3K, OR5AC2,
AKR1C3, PNRC2, GGT6, UGT1A1, GAS2, RAC3, MTA2, RHO, HILPDA, HOXA5, PIK3CA, STX2, GGTLC1, RAC1, NF1, ACP3, ZNFX1, BTC, ENTPD5, PFKM, IGFBP1, CEACAM1, GET4, ID1, CRYZ,
CLPS, POLK, AKR1C2, GLT6D1, MMP11, IDH1, HDAC1, ZNF157, GGT5, FTL, CAV1, MPO, UCP1, UGT1A5, NOAZFP, GGT7, CFHR2, NRG1, RPS6, ELF3, CLDN1, SYP, CYYR1, TFAP2A, BECN1,
FNDC3B, PPARA, AVP, COQ7, SPRR2A, MRPL41, HSP90B1, UGT1A3, B3GALT5, MNX1, PER1, INSL3, RBPJ, MTA1, SNX15, PTER, SLC35A2, HTATIP2, CCL28, PAX9, LIPE, CXCL3, TJP1, LTBP1, RAMP3,
GGT2P, MDH2, TTK, CAT, CLDN7, PLA2G2A, SPP1, DIO3, DNTTIP2, TM6SF1, HSD3B1, GALNT17, DNMT1, SLC7A1, SGTB, FBRS, CTNNAL1, TWIST1, DDX21, TRIM38, NPS, UGT1A4, TFF1, TSPO, CDC25B,
EIF4EBP1, RAD51, FLAD1, STC2, HOXB9, PTCH1, CRIPTO, NRG2, HOXA1, IHH, EPHB4, BMP4, RPL41, PSTK, ZHX2, MDM2, TACC2, EZH2, KLK6, NRG4, GRB10, TFAP2C, YWHAZ, LUC7L, PHB2,
MTFMT, MT-ATP8, KLK2, ARG1, RBMY1F, GC, CTSC, OR6C3, BCL2L1, CRY1, GGTA1P, FOLR2, LGALS7, UGT1A9, CS, MMP14, MAPK3, JAG1, ABCC11, GGT1, FXYD3, GLI1, CSTF1, NPY4R, VEGFA,
ATP7B, SCARB2, OPA1, PYCR1, UGT2B15, MUCL1, NOP16, UGT1A7, RPL22, SHH, ELK3, LARS1, TGFBR1, MTG1, UGT1A10, PMEPA1, UBC, C2CD2L, P4HTM, IFI30, PADI2, CSNK2A1, CHGA, LSM7, LGR4,
PGLYRP1, RAB3D, CSF1R, SLC39A11, RPS27A, OAZ2, LAPTM4A, OSGIN1, ACHE, CLDN3, DBT, ATP7A, CTSS, TRH, PHB1, BCL2, AKT2, ATM, FEN1, GLI3, INSL6, NT5E, DDR1, KRT6B, CD36,
EIF3E, CRYGN, CCNE1, NDUFAB1, PPM1L, SCARB1, LEF1, LRP6, SLC7A5, WNT2, SFRP4, EIF3A, TACC1, NFIC, SLC27A3, GHDC, ZEB1, GPX3, HOXC6, PAK1, THY1, FGFR1, KRT17, EIF4E2, CCNH,
HOXC12, INSL4, NAA11, VEGFD, ZNF711, GUSB, TIMP1, CYB5A, CEACAM16, FADS1, ARHGAP18, HUS1, MYO3B, CSNK2B, UBB, CREBBP, PTGS1, GLI2, HIF1A, UTP25, ABCA1, SLC16A13, ILK, ARL8A, SCGB3A2,
MED30, PIN1, CASR, HPSE, MST1, SLC28A2, CISH, KCTD1, RELA, RPS18P12, EFNB2, NFIA, NUPR1, ANXA2, PRKCH, TSG101, RPS18, HSP90AA1, TRAIP, SIX1, ALG9, SHMT1, KCNK7, GJB6, SLC35F4,
ABCG1, PLAG1, NCOA6, SLC34A2, HMGA2, NPY, CA9, CASD1, CRY2, SERPINE1, DBI, FBXO10, LTBP4, PPIG, AQP5, BTN2A1, SEPTIN9, EPB41L5, WNT10A, SLC35F3, TLK2, GSTM5, B4GALT4, EIF2AK3, GPRC5A,
ROBO1, NCOA1, BCHE, MRPL58, MRTFA, ARFGAP2, FURIN, NCOA2, OXCT1, NANOG, RBMY1J, ITGA2, PLA2G1B, BMPR2, MB, CBX6, WNT6, CLCA2, TNNI2, SLC35D1, MSX2, LAP3, RBM39, BDH1, POLR2F,
VCL, ALG12, SLC29A3, SLC25A43, CYTH4, PHF3, IRF6, LAMB1, GABRR2, HEXIM1, FRK, MT1A, SCGB1A1, SARS1, SLC35F1, SLC15A3, BCL2L11, CLPTM1, ALG8, SOX3, SLC35F5, MMP19, SLCO2B1, SHBG, LGR5,
GDE1, FBXW4, AOAH, OR1E1, RARB, ANKRD42, PDLIM1, UGT2B11, HOXA13, CTSA, KRT20, OCLN, FYN, GHRHR, UGT2B17, ACACB, HSD17B2, ESRP2, ATF3, HLA-B, SMARCE1, CTNNB1, PTPN3, SOX2, PCBP1,
TNFRSF11B, EPHA2, DEFB1, UBE2A, EVA1A, SDC2, AKR1C1, SCRIB, PARD3B, BASP1, SLC35D2, PTPN11, ITGB4, ELOVL6, SH3BGRL3, ESPL1, IL1A, BLOC1S4, LRP4, SUMF2, CRAT, UBE3A, DKK4, SNIP1, CD68,
NUDT21, EPCAM, NR1H3, C3, CHI3L1, LONP1, CDC25A, NFIB, NR5A1, LDLRAD4, BTN3A1, SULT2A1, LOX, AEBP1, RTP4, SLC25A1, CNKSR2, S100A4, IRF1, DHH, MLYCD, SFI1, SAA2, PTPRC, RAD17,
FAM120A, SERPINC1, TTR, WT1, ITGB5, MAF, PHOSPHO2, CCL5, DHTKD1, TFRC, P2RY14, MAPK14, HRH4, UGT2B10, RPL29, CSF2, GPC3, ARHGAP35, TCF7, GJB1, EIF4E, PLET1, RPS15A, HAS1, SLC1A5,
GLYCAM1, DPY30, GSPT2, LRP10, AZGP1, UQCRH, KHDRBS1, FRZB, TXNL4B, TCF7L2, PROM1, PTGES, PLAC1, ME2, ZNF76, SLC35F2, POSTN, PIGH, LAMB2, ST6GALNAC1, SFN, MARS1, DLL3, GRB7, PARP1,
TOP1, PLEKHB1, BIRC5, KLK10, ANXA5, TYMS, NEK2, KAT7, KCNJ3, HDAC9, CDKN3, KCNJ5, CASP8, PPM1D, SCGB2A2, GABARAP, PLK1, SLC39A10, CFTR, H2BC17, KLHDC7B, TNFSF10, CDK1, SKOR2, BAG1,
RPS6KB1, DLC1, SIDT1, IGHV3-30, HELB, HSPA4, PRIM1, BCAR1, CDK6, LPAR2, YBX1, IGFBP6, KMT5C, PFKFB4, GFPT2, MIR203A, BCAS2, H2AC6, KLK14, ADAM23, SYNE1, TNFRSF10D, MT1G, BCAR3, RRAS,
CASP9, CWC25, MTTP, HYAL1, LGALS3, NCOR1, XRCC6, HSPH1, H2AX, SRARP, FGFR4, SMS, CDKN1B, DNAPTP3, AIRIM, GPER1, ZEB2, CCNB1, PLEKHA8, PHF20L1, DBF4, MIR148B, EXOSC6, HBEGF, PPP1R13B,
ADAM28, DNMT3B, NECAP2, ZBTB10, TIMM23B, SPHK1, RB1CC1, SERPINA3, RARS1, ST3GAL6, LMNB1, CITED4, FLT1, SNAI1, MMP27, H1-3, DLX4, CDH13, NME2, URI1, PRKDC, RUNDC3B, FGD6, KIFC1, TMX1,
LDB3, ANKRD12, CSF2RB, AURKA, SMUG1, NAT1, TMEM132D, APPBP2, PTPA, UBA1, MX1, LPAR3, PTTG1, PKD1L1, ELAPOR1, TIAM1, CFAP53, ZMYM4, GRB2, NME1-NME2, DDX5, FGFBP1, RARG, CBR4, GADD45A,
TRERF1, USP32, TSPAN5, ZNF146, RNASEL, ARK2C, PRIMA1, MT1E, ARHGAP32, PIP4K2A, MCRIP2, TXNL1, C19orf12, SCGB1D2, HNRNPL, NUCLEOLIN, PDGFD, STARD13, SPDEF, SPMAP2, POP4, MED24, ARV1, ARHGAP8, UBE2C,
HPRT1, LIMD1, PSAT1, CAPN11, RNF152, MBTPS1, IKBKB, ZYX, RRP1B, NR0B2, H1-2, KLK4, ZNF410, CTBP1, GDI2, HLF, ADGRF5, RPLP0, MAGED4B, MAGED4, XIAP, NR1D1, TIMM50, GREB1, SULT1E1,
PXN, PSMB6, MTMR11, SIAH2, P4HA1, MAP3K20, RBBP4, BIRC2, FOXM1, DHPS, CRABP2, PTPN18, ERP29, FOXO1, TENT5A, TRIP10, CDKN1C, KLK13, TOP3A, KLK11, SPHK2, IGFBP7, TIMM23, SNAI2, RAPGEF1,
MKNK1, SLC39A9, APAF1, PFN1, MNAT1, TAOK1, ALCAM, BCAS3, UTP20, S1PR4, ENPP2, IFNA1, PPP1R13L, PDCL2, THBS1, MAP3K3, LMTK3, LYVE1, SAFB2, NUS1, IGSF11, PDZD4, MIR26B, MIR21, MYBBP1A,
TBXT, GSTP1, NOC2L, LAMTOR3, CALML5, CDC37, LOXL2, PHLDA3, IBTK, BRD4, RASGRP4, DUSP4, PIK3IP1, NAP1L4, CASP7, NELFB, MAF1, P4HA2, PDCD5, SIPA1, BIK, RPA1, CYP4Z1, CYFIP2, ENOX2,
ATG7, KCNJ12, KAT2B, ZNF703, HOXA10, MS4A1, SRGAP1, KIF1C, IFNB1, ANAPC4, STS, LGALS3BP, REL, KIFC3, GABARAPL1, NANOS1, ASH2L, AIFM1, DHFR, MMP1, AKR1B10, SQSTM1, POLR3B, RPLP2, RAD51D,
DSEL, TYRO3, DDX17, MESD, CSRP1, RBMS1, SLC8B1, CSK, CDC25C, USP28, RET, TUBA1A, GREM1, FGF17, SERPINB9, RIC8A, SETD7, CEMIP, KMT2B, MAPK8, TYMP, RASIP1, GPC2, APBA1, PATJ,
ARSH, FNBP1, XAF1, SULF1, NDUFC2, VASH2, DNAJA1, STARD3, CCBE1, CYP2W1, STMN1, S100A14, STYK1, PSMC3IP, COPS5, PSPH, CST6, QSOX1, IL4, TNS3, CDC42, FOSL1, HS3ST1, ADAM10, PMAIP1,
GRN, GLDC, BMX, ASAH1, PLEKHF1, MIR222, MKNK2, ADAM17, MT1H, ONECUT2, SELE, FANCF, RASGRP3, HNRNPK, ADAM15, ZNF451, SLCO1B3, AKR1B1, LTBP3, KCNN3, TMBIM4, CHEK1, VIP, PRKN, LTBP2,
ABCB1, F3, IL22RA1, MCL1, H2BC6, H2BC10, G3BP1, CILK1, IGFBP4, PFKFB3, H2BC8, NAT2, GALNT1, TRIP6, DDB2, GDF15, FOXP4, CBL, EFNA5, CCNE2, TAX1BP1, ATP5PO, AJUBA, AHCY, PRSS8,
VIM, MIR15B, ID4, MAGEE1, CDK7, ATP6V1C1, GCDH, NAA15, CRKL, UQCRFS1, OPRD1, SMURF2, VEGFC, SPAM1, NAA10, HIC1, EP300, CMC1, CXCL12, DEPTOR, BPI, ICAM4, TSC1, ELOB, GSK3B,
TRPM8, TP73, TYRP1, SELENOH, MAP2K5, SKAP1, KCNH2, TXNRD1, CIP2A, STOML2, HAS3, WTIP, ACVR1C, ANLN, CCNA1, CLCN2, CCNG2, SERPIND1, EIF5A, ICAM5, CCT2, KIF11, PCGF2, KISS1, MLANA,
FXYD5, KISS1R, PLEC, ALG11, RAB25, PSMD11, NTSR1, TBP, RFK, CD6, COL14A1, MMP13, TRPS1, H2AC20, H2AC18, H2AC19, CLN3, SAT1, CDC45, PTPRD, PCSK7, CYP4V2, PTPN12, EPB41, CAND1,
CHFR, NARS1, NRIP1, ATP5F1C, YBX3, PI16, RAB23, CDK11A, PTGER4, CBR1, RARA, FASLG, BIRC7, FABP6, FES, ENO1, LIG1, CPAP, TPCN1, LDHA, YAF2, ANXA6, CCL26, PRKCQ, EPOR,
TOMM40, BUB1B, CD99, ODAM, ITGA6, PFN4, NPBWR2, LIG4, YES1, CLEC2A, VDAC2, THBD, ELAVL1, CDC7, PACSIN3, PSME3, PANX3, DNAJC6, TTL, CHMP2A, PTPN13, LDLR, MTX2, ALDH3A1, NEK1,
EGLN3, ATG4C, PDLIM3, IKBKG, SGK1, ITIH2, EPHB6, LASP1, KRAS, HELLS, LPP, MIR19A, H1-0, IRF2, DCTD, ARRB1, COX8A, CASP5, DLG3, DPYD, NKRF, PHLDA2, TNS1, DYNC1I2, POR,
APRT, PMM1, LOXL3, PTP4A2, LPA, FUT2, NME1, SLC25A5, APOB, GGCT, CCAR2, PFN2, ARHGEF25, MME, KIF2A, MAP1LC3B, CDC14A, LTA, OR10T2, NRDC, PRICKLE2, EMP2, SENP6, MAPK9, POLDIP3,
RPL19, LOXL4, PROS1, NDC80, CA10, MMP17, GGA3, ALX1, ADK, ST8SIA1, RPL13A, PRKACB, MCM3, IPO7, TCEA1, OXSM, EIF3H, APOC3, RBP2, BCL2L12, SRGAP2, IGLV2-14, CD82, PRODH, PLA2G4A,
UGDH, DLG5, DGUOK, HNRNPF, NPY5R, EEF1A2, PVALB, LCOR, LPAR4, SLC67A1, COL4A1, RBBP8, STIM1, SCPEP1, PTPRK, OR4F29, ATP12A, DUSP10, FUCA2, SULT1A1, S100A10, ATP4A, TOPBP1, HOXD1, PRSS21,
HMGB2, RECQL4, BMPR1B, FBXO17, CRK, HMGB3, FBLN1, ABCB4, SLC2A14, JAG2, CMKLR2, CTNNA3, DAP, TENM4, CUL7, TPGS2, SPATA21, PBK, OSM, DHODH, BBC3, GPX7, SLC6A14, MAP2K1, RPL34,
RNPEP, SOSTDC1, TLN2, PDIA3, BCKDHB, CAND2, FAIM2, HNRNPH1, ADH6, GRP, CDC16, RRAS2, RIN1, KRT2, VDAC1, HAX1, FUT3, RGS19, TXN, TAF8, TOX, PPID, RAB31, HSPA8, NME4,
NME3, ST3GAL1, CTCF, ABRA, CDC6, PYGO2, SLC27A1, WRN, PAK2, PTP4A1, HMGA1, CENPC, PURA, PTPRA, ARHGAP4, CKS2, GNPDA1, KCNG1, EIF2AK2, SCN10A, NR4A1, SRGAP3, FOXL2, GPC1, SPTA1,
ADD1, MYH4, KRT15, SPINT2, DAOA, AKAP4, BTK, ISG15, OGFR, CLCN3, PGAM1, DPP9, HAGH, SWAP70, KLK8, TNS2, RAD23B, AMIGO2, ARNT, ENG, NUP98, IGHG1, SAFB, KHSRP, UTY,
IFNAR2, PIK3CB, SERPINA6, CPLX1, WWTR1, MIR183, CYP2S1, ENDOG, RHEB, HYAL2, RFC2, KIF5A, MX2, MITF, SLC19A3, LMO1, PIWIL1, PRKD2, ARTN, APOA1, KSR1, CKAP5, CALY, EBF1, SERPINB3,
NAB2, PHGDH, TXNIP, DPP8, MUC16, CBX5, SOX4, ENGASE, BLMH, ABCC2, SSH1, NPBWR1, DAG1, RNF115, GSTM3, SLC29A1, CRIP1, PER3, PRKAR1A, ITGB1, FOSB, ST3GAL4, MFF, DCLRE1C, BACE2,
RAD9A, IKBKE, ING1, NEXN, CD3D, NR1H4, MKKS, ECM1, TMEFF2, MN1, PSMD10, PAG1, CDH11, RAC2, CSPG4, CTNNA1, AHNAK, SIGLEC7, TNKS, CXCL16, F11R, CST4, HSD17B14, NHERF1, INVS,
ZFP36, LAX1, PMEL, PGRMC1, ZFP42, ORAI1, FZD10, IL13, MAPK11, PAPSS1, P2RY6, KRT1, TFDP3, CFH, MYL9, TOP2A, EIF4G1
